Organism: Homo sapiens
Source: HGNC gene groups

Members (2):
- HPSE2
- HPSE

Gene group: Heparanase family (HPSE)
Identifier: HGNC group 1651
Parent terms: subgroup of Glycoside hydrolase family
